Organism: Homo sapiens
Source: Harmonizome dataset DisGeNET Gene-Phenotype Associations
Set type: phenotype
Association: gene-phenotype associations curated from genetic association studies
Measurement: genetic association by data aggregation from genome-wide association and other genetic association studies

Genes (150):
A2M, ABCD1, ACSL4, ADGRB2, ADNP, ADRA1A, AGTR2, ALDH18A1, ALG13, ALS2, AP5Z1, ARHGEF6, ARSA, ARX, ASXL3, ATL1, ATP13A2, ATXN10, ATXN8, AUH, BIN1, BNC2, C19orf12, CACNA1G, CACNA1H,
CCL2, CHMP2B, CLCN4, CLCNKB, CNKSR2, COG5, COL1A1, COL3A1, COQ2, CPT1C, CYP7B1, DCN, DKK1, DLG3, DMD, DNM2, DNMT1, FA2H, FARS2, FLVCR1, FMR1, FRMPD4, FTSJ1, FUZ, GABRA1,
GABRB3, GABRG2, GATAD2B, GBA2, GBE1, GDI1, GJC2, GRIN2B, HACE1, HCFC1, HEXB, HGSNAT, HLA-DQB1, HLA-DRB1, HMBS, HPSE2, HS6ST2, HSPD1, HTR2A, HTRA1, IFT57, IGHMBP2, IL1RAPL1, IQSEC2, IRF2BPL,
JRK, KCNC3, KCND3, KIF5A, LRIG2, MAPK1, MECP2, MED12, MID2, MNX1, MTMR14, MYF6, NAGLU, NEXMIF, NF2, NIPA1, NOTCH3, NPY, PAK3, PANK2, PDCD1, PDGFB, PDGFRB, PEX11B, PRDM8,
PSAP, PTCHD1, RAB39B, RETREG1, RPS6KA3, RTN2, RYR1, SACS, SCN8A, SCN9A, SGSH, SLC12A3, SLC16A2, SLC20A2, SLC2A1, SLC9A6, SLC9A7, SMARCB1, SPAST, SPG11, SPG7, STEEP1, STUB1, SUFU, SYP,
TBCD, TBP, TBXT, TGFB1, TIMM50, TOR1AIP1, TRIO, TRPV4, TSPAN7, TTR, TYROBP, UPF3B, USP27X, USP7, USP9X, VANGL1, VANGL2, VCP, VIP, VIPR1, WASHC5, ZFYVE26, ZNF41, ZNF711, ZNF81

Set: Urinary Incontinence
Loss of the ability to control the urinary bladder leading to involuntary urination. (Human Phenotype Ontology, HP_0000020)
Link: https://www.disgenet.org/browser/0/1/0/C0042024
